GO term: rDNA binding
Species: Danio rerio
Database: Gene Ontology annotations
Description: Binding to a DNA sequence encoding a ribosomal RNA.
Identifier: GO:0000182
Synonyms: ribosomal DNA binding
Parent terms: is a sequence-specific double-stranded DNA binding
Child terms with annotated genes: 5S rDNA binding (1)
Aspect: molecular function
Evidence codes: IBA biological aspect of ancestor; IEA electronic annotation

Genes annotated directly (2):
- dhx33 (DEAH-box helicase 33): enables, IEA
- bend3 (BEN domain containing 3): enables, IBA

Further genes annotated to more specific terms (1):
gtf3c2
